negative regulation of feeding behavior
Macaca mulatta, Gene Ontology annotations

Any process that stops, prevents or reduces the frequency, rate or extent of feeding behavior.

Identifier: GO:2000252
Synonyms: negative regulation of behavioral response to food; negative regulation of behavioural response to food; negative regulation of feeding behaviour
Parent terms: is a negative regulation of behavior; is a regulation of feeding behavior
Regulates: negatively regulates feeding behavior
Child terms with annotated genes: negative regulation of eating behavior (1)
Aspect: biological process
Evidence codes: IEA electronic annotation

Genes annotated directly (1):
- INS (insulin): involved in, IEA

Further genes annotated to more specific terms (1):
- NPY2R (neuropeptide Y receptor Y2)
